Organism: Homo sapiens
Source: Enrichr library Rummagene signatures
Set type: gene sets mined from supplementary tables of open-access papers
Resource: https://rummagene.com/

Labelled down (1306):
BNIP3L, SNX29P2, C1QTNF6, PTK6, MSH4, GBP1, QPCT, KIF3C, CXCL3, GGT3P, CLDN4, EML6, PIK3IP1, OCLN, GSE1, FCMR, GLRX, SNX10, ST14, ULK1, CRYL1, EFCAB3, ABCC2, UBA7, MYO7A,
MAPRE3, SAMD9L, PABPC1L, AGPAT4, CSPG4, WFS1, TBCEL, SNX33, PDK1, SCEL, DZANK1, INHBA, APOL6, ICAM1, RIMS3, S1PR1, CHPF, B4GALNT3, FGF1, OPLAH, NPAS2, NEK1, TBC1D2, GGTLC1, CLK1,
EPOR, ZFPM2, ELAC1, ARID4A, MXD1, PTPRM, JMY, SLC22A15, PGAM2, KCNQ3, ADGRG1, ANKRD42, OSBPL5, WNT9A, STARD10, DUSP1, CLBA1, LMF1, TNFRSF10D, MUC1, RGL3, ZNF506, PLA2G6, CYSTM1, STC2,
GPR37, ALOXE3, LPAR2, CD22, KLHL24, PROCA1, MAP3K7CL, LURAP1L, IPMK, CPEB4, MAP1LC3B, NRG2, SHFL, ATF4, SPRED3, STAM2, CMTR2, MINDY1, MAFK, TBC1D19, LPIN3, ZNRF3, UBE2L6, MLYCD, LRSAM1,
SNX9, IGDCC4, PTPRB, SLC34A3, HS3ST5, RESF1, TBC1D10A, SH3TC1, CELSR1, MDM4, CSF2, BMP1, TMEM45A, SRPX2, CCDC18, PHF21A, PLEKHM1, THSD4, FUT1, PEX11G, NPC1, GPSM1, FAHD2B, CDC42EP2, NAV3,
MEIS3P1, BCL2A1, ROBO3, CPA4, EPB41L4A, HDAC9, CTSD, ITGB3, SDCBP, EHBP1L1, NHS, NDRG1, PRRT2, CCDC13, MAGED2, CYS1, FLYWCH1, ADAMTSL1, ARFGAP3, BEAN1, LPAR5, BHMT2, RBBP7, CTAGE4, NTNG2,
ARHGEF2, PITPNM3, PTPRE, CCDC191, PLEKHG1, BTBD9, BEX1, DDR1, GAS2L3, ZFAND3, ADAM8, ICOSLG, CPT1A, AHR, IL18, TRPM4, LRATD2, MZF1, PSME2, APOL4, YPEL2, STRIP2, ABTB1, CTAGE15, KCNK6,
CLCN7, HSPA13, CCNYL3, WASHC2A, BMP2, HEATR5B, MAP1B, HOXC9, STING1, AKR1B15, CGB5, DENND6B, TNIP1, KRT19, PLCH2, ARMCX3, ASPRV1, NUPR1, SLC9A3, ZFYVE26, GGT7, FKBP14, FADS3, PLEKHF1, SLC7A11,
PDGFRB, RAB17, ZNG1A, PRRX1, SLC6A9, MYOM3, SYNGAP1, ENTREP1, UBALD2, UBE2H, CD274, PARD3B, PPP1R15A, SLC38A2, DYNLT3, ID3, PDE4D, PTK2B, FRS2, SOX13, P2RX4, VGLL4, DOCK6, DLX4, DUSP5,
FICD, ZNF735, ATP2C2, HMGCL, MCOLN3, METTL27, SAT1, CNST, TOM1L1, ZC3H12A, LMNTD2, NALF1, NAIP, MAP2, ZBTB38, SMIM31, ACSS2, CTDSP2, HEY1, MLPH, HBP1, DENND1C, MNDA, CGB1, CA3,
CEP126, ZSCAN30, APOL2, VPS35L, ATG13, CACNB3, WHR1, PARP8, GPT, LMO4, PGM3, UFM1, TTYH1, CDK18, GABARAPL3, SDR16C5, FCHSD1, ROBO4, IER3, VPS13C, TCP11L2, STOX2, TTC39B, IFI44, SNCG,
OAS1, CUL7, KRTAP2-1, HECA, CSF1, LIF, MEX3C, CPEB3, ZNF486, RHOQ, IL1R1, MUC15, SLCO1B1, PLPP5, ZSCAN20, ZNF319, ST6GALNAC3, DPYSL3, ZNF274, ATP9A, SERPINB1, PEAK1, BCAS3, FAHD2A, PARP10,
OASL, PLK3, IGF2R, COL6A1, SERINC2, PBXIP1, EREG, MMP3, IL16, MTHFSD, IL17RE, KCND1, COL17A1, LMTK3, EPAS1, GGT2P, MAPK13, PPP1R3C, NATD1, COBL, VLDLR, NAGPA, SLC27A1, ZFYVE28, SNPH,
HID1, GJD3, SEL1L, STX3, MAGI1, BIRC3, GSN, GREB1, ZBTB6, TPM2, NKX2-8, ALPG, AAK1, IL1A, AFF4, APOL1, CEP170B, CD82, TNFSF15, UNC50, SSH3, NIPAL1, TRAF1, DRAM1, GBP3,
TEPSIN, CBLB, PGLS, SPRY2, SLC6A8, ECM1, CCRL2, DRC2, NF1, RABL2B, CDCP1, PCBP3, LRRC37A2, TTC28, RB1CC1, KLF6, INSC, CEP120, DUSP10, LRP10, MET, GOLGA1, JOSD2, DYRK1B, HSPB8,
GALNT5, NFKBIA, TMTC2, TMEM154, MAPK11, DNAJC12, SELENOM, TOM1, AK9, ADAP1, RPS6KL1, PLAT, PLEKHA4, DDIT4, NPDC1, SERINC3, HSD17B14, GATA6, WDR5B, STX11, MID2, REPS2, SMPDL3B, ARC, EDEM1,
ERN1, SRSF12, NOXA1, CXCL1, LRRC37A3, KCNK1, ORAI3, KRTAP2-3, SCN9A, SCIN, TSSK4, PNPLA7, IFIH1, CREB5, KANSL1, SLC66A1, AMPD3, APH1B, CDKL5, SAMD5, CLIP2, RICTOR, AKR1C2, CLIP4, MTURN,
TMEM150A, GIPR, GOLGB1, AQP3, LRG1, HSPA5, ID2, CYRIA, EXOC6B, KLF3, MKX, SEC31B, BLTP1, ARAP1, FOXP1, CAPN8, PCMTD1, MFGE8, PIP5KL1, RAD21, EP300, ZNF516, TMCC3, TMEM106B, KLF12,
TEP1, PLXNA3, MXD4, CHMP1B, RANBP17, GMFG, SLC3A2, S100A6, THBS3, PLAG1, ZNF281, MMP1, ISG20, TTLL1, SLC35D2, DUSP8, SIGIRR, ABCA3, CELF6, ARHGAP26, OSBP2, BPHL, TUBE1, NEK8, ATXN1,
LARP6, SOD2, LIMS2, TMEM63A, ARL8A, PTGS2, TENM1, CGB8, LPIN2, DNAJC27, PPFIA4, FER, CILP2, IFIT2, FYN, UBL3, ZNF585B, PDK4, BTC, ZNF679, NYNRIN, SUN3, FBXL13, ENTPD4, USP53,
KHNYN, RHPN1, ARHGAP4, PKIG, PODXL, ZBTB43, HMBOX1, IFNLR1, RRAGC, GAB4, RASGRP3, SLAMF7, STXBP3, IGFBP1, FAM167A, HIBADH, SYT17, TMEM184A, SEMA4B, CCNO, NPAS1, LYST, RELB, MYADM, GARRE1,
PLCB2, LAT2, MFSD6, ITGA2, SPEG, NUCB2, VSIR, SRCIN1, RUSC2, GCSAM, CALCA, TNFAIP2, CREB3L1, SLC35G2, UBXN2B, ZNF444, FMNL1, LMBRD2, MX2, BCAN, ZBTB41, KLF13, LGALS3, ZNG1C, NAV2,
FHL1, RHBDF1, MED23, ITGA3, CARS1, PTPRH, SNTB1, SPPL2A, TCN2, LIPH, SHTN1, CYBRD1, UNC13A, TVP23C-CDRT4, DNAJB9, SH3BGRL2, TMOD2, KRTAP2-4, GORAB, SH3TC2, DNAJB14, SMPD1, NR3C2, MR1, FOXO1,
RABAC1, SPIRE1, BMF, MBNL2, CCL5, HDAC5, PHLDA1, KISS1, FAM114A1, ZDHHC21, BHLHE41, RAP1GAP, ADAP2, CLIC4, GPRC5C, MAD1L1, SLCO4C1, NPR2, CACFD1, LDAF1, RASA4, ABCC9, ERLEC1, BRSK1, TPP1,
DNAAF9, CTH, PLEKHH2, APOL3, RP2, TIMP4, TSC22D1, TRIM16, CARD11, TSPYL2, COL6A2, B3GNT9, TNFRSF10B, HRH1, SERINC1, EPG5, ADGRF5, ATP9B, SLC25A27, SLCO1B7, OPTN, SPIRE2, ABCC3, ADCY6, NFATC2IP,
TOGARAM1, E2F7, PPP2R5B, FGF5, TRIM2, EIF1B, BCL6, ATG14, TMEM87B, RBM47, NFKB2, L3HYPDH, F2RL2, NABP1, UBC, RECQL5, VAMP2, SLC38A7, PLSCR4, RCAN2, PNMA2, CHD2, POLI, ZNG1E, TP53INP2,
NR4A2, GAB2, CTSS, ANKFN1, ZNF268, LHB, CCDC149, UBN2, PVRIG, CGB2, TGFB1, ARHGEF10L, PPM1M, YIPF4, ZNF354A, FOSB, FHIP1B, GGTLC2, DDIT3, CAPRIN2, CUL9, PHF1, CNTNAP1, CTAGE9, NMNAT2,
MDK, ING4, INHBE, TGIF1, GGTLC3, SPX, GGT1, TVP23B, CFAP263, GRB7, KIAA0040, CCNYL1, ZER1, SLC12A8, CASTOR2, ARRDC2, INSIG2, RAB3B, BTN2A2, LTN1, TRIOBP, SPTLC2, CDKN1A, ABHD4, GPATCH2L,
CTBS, BEX2, ELOVL7, PANX2, WHRN, PIK3C2B, SLC16A1, TFE3, G0S2, MEIS3P2, OTUD1, BBC3, KLK14, KCNAB3, SPAG4, PELI2, ERFE, BTN2A3P, RASEF, PRRT1, ENO2, RNF187, NFATC4, PRSS3P2, PLCD1,
CDKN1C, BTBD19, MROH1, DYSF, FCRLB, KLF11, ZBTB21, FAM13B, ARHGAP27, ANK2, LACC1, MNT, CXCL2, IRF7, IL17RC, PLD3, SECISBP2L, SERPINB8, TNC, KDM6B, KCTD11, SLC2A10, ZBTB7B, AGAP1, TNFRSF10C,
RASD1, ATOSA, SGMS2, HOOK2, TNFRSF14, BACH1, SRC, SCARF1, DUSP16, DGKD, ERO1B, TRIB1, VRK3, ATP10D, MTMR14, FOS, EEIG1, PRSS1, RNFT1, LTK, CHFR, ATP6V0A1, LIG4, ADAMTS1, TGFBR1,
H6PD, CLCF1, RNF13, DNAJB2, NAMPT, RTBDN, SEZ6L2, PLA2G4C, TNFRSF9, GPRC5D, IKBKE, SAMTOR, FRAT1, ABL2, STC1, PLA2G1B, ZNF426, PCDH1, SOX6, FNIP1, LTBP4, FOXO4, LAG3, FAM221A, ZDBF2,
KRT15, F2RL1, GRB10, IFITM10, CRADD, SEMA3B, TMEM198, ACBD4, MICALL1, CASP5, DOCK11, OSGIN1, SARDH, MELTF, JDP2, SH3YL1, GADD45A, IRAK2, KDM3A, RRAS, SHISA4, UPP1, STXBP2, PARM1, BTBD8,
TMEM42, TRIM8, CLDN12, TTLL7, TXNRD1, ANGPT4, WDTC1, NUDT1, RABL2A, RPL28, MEGF6, JUND, ATOSB, HOXB8, OSBPL2, INHBB, FOXQ1, KLF8, SPON1, GTPBP2, OSMR, GPNMB, ZSWIM8, RAB27B, LAMC2,
SLC30A7, LY96, CREBRF, RCAN1, CASTOR3P, EHD2, JAG2, GEM, GNG2, LRRC37B, IL10RB, CELSR3, TMEM132A, NRIP3, ZFC3H1, GSKIP, NINJ1, SLC44A5, CD96, IL1RAPL1, RTN2, PRSS2, ZBTB34, ARRDC3, RIPK2,
TMBIM1, MAFF, GALNT3, GFPT1, RASA4B, ZXDB, LZTFL1, TLR1, NCF2, CASP4, AHNAK2, RIOK3, DGKA, WNK4, ACKR2, UBXN11, KCNN4, NRROS, NIPAL3, CCNDBP1, NFIL3, MOSPD1, ELL2, CLSTN3, RNPEPL1,
RTN4R, EPB41L1, SLC38A1, DNAH2, TTC39A, ZNF267, SH3BP2, ARHGAP40, GRAMD2B, CD24, MMP25, WASHC2C, TLR6, SLC25A45, DENND5A, CAPN5, KRTAP2-2, YJU2B, GDPD5, AGA, TNFAIP3, SLC36A1, RNF44, HUS1, TGFA,
SYT1, HS1BP3, JCAD, SACK1H, ESF1, SLC22A3, RRAD, SPOCK2, CITED2, BEST3, DLGAP4, ZFPL1, KIFC2, FAM229A, CDSN, ZNF722, ZFPM1, WDR97, CDK5R2, HERPUD1, SLC67A1, NELFA, SEC24D, TMF1, DUSP6,
ZMAT1, ARMCX1, SPRY4, PNPLA8, ANKRD29, ASGR1, ABCA7, IGFBP6, ALPI, SLC17A5, LRIF1, HES2, JUNB, ABLIM3, CYTH2, TVP23C, KLC4, HOMER3, ID1, MANBA, GPT2, LACTB, SLC31A2, ACSS3, TPRG1L,
FLNB, GPC1, HOXB9, CERCAM, FST, TRIM16L, VEGFC, CCDC154, CYLD, PLAAT3, PRSS16, HIVEP2, CNOT12, BCLAF3, TMEM71, UNC5B, RHEBL1, ADM2, RAB36, TRANK1, SLC4A3, ZFP41, ACCS, ABTB2, MBP,
GOLGA7B, SLC26A11, DSC2, TNIK, ADAM17, SYNE1, HKDC1, CRACR2B, IL7R, TLCD5, CALCOCO1, MCTP1, TMC6, HIPK3, SLC7A5, NINL, CPEB2, TUBA1A, MYO16, ORAI2, ZXDA, SLC10A5, EYA4, PRSS55, ALDH3B1,
BBS5, GABARAPL1, PCNX2, FBXL2, ZC3H12C, ID4, CRELD1, PRSS3, RRAS2, CKB, GBP2, POMT2, RFXAP, PNRC1, RETSAT, LRP1, POLD4, ZNF484, PLD1, ACVR2B, FTL, FMO4, TUT7, CGB3, BTN2A1,
AKR1C3, PSCA, CHMP2B, NCOA7, DHX58, PHGDH, TESK1, STAT2, GPR108, STK32A, ZFYVE1, MAST4, FAM107B, DCLK2, GJB2, CXXC5, CEBPB, ZEB2, RNF6, CA11, ERRFI1, SLC22A23, PPP1R9A, WDR45, SQSTM1,
RIT1, CTAGE1, ATF3, GPR35, CSGALNACT2, ARID3B, PRDM8, NOTCH3, ZSWIM4, PLEKHA6, SLFN5, SLC41A2, RINL, NR1D2, SRGN, ASNS, YPEL3, LZTS3, VEGFA, CCNG2, PGPEP1, ALPP, ACVR1, PSAP, ZFP36L1,
ZNF880, KIF27, MX1, SPAG9, BHLHE40, ASB1, RTL5, TP53INP1, ESRP1, RHBDD1, RNF19A, AGO4, ZFP36, SYTL2, BCL3, VGF, LIPG, SLC33A1, DNASE2, INPP5K, KLHL29, ITGB4, OBSL1, MIA2, FHDC1,
SESN2, PCK2, ADM, ZFP28, AKR1C4, PSAT1, KDM6A, AKNA, OGT, DUSP4, PISD, EDA2R, GDF15, PTPRR, CTAGE8, MEIS3, PYHIN1, ZNF585A, MAP3K10, ATP7B, ASS1, DKK3, CACNA2D4, MICAL2, SLC16A13,
ZNF112, MAP1LC3B2, PDE10A, FTH1, DAB2, ANKRD11, PJA2, DUSP18, CDK9, ACAD10, ACSL5, KIAA1217, ABRACL, MAP2K3, EGR1, MGLL, PCSK4, OBSCN, TNFRSF10A, TECPR1, ZNF641, NAPB, NIBAN1, INO80D, SFR1,
RNF170, XBP1, IRF5, FBXL20, COG5, TMEM106A, ARSA, WARS1, BSDC1, IL6ST, GABBR1, SERPINE2, PPOX, ANTXR2, KYNU, ELMO1, IFFO1, CCNYL2, SKAP2, SHBG, ZSWIM3, ABCG2, AKR1B10, CGB7, SLC2A3,
NIPAL2, LRRC37A, PLEKHG4, ZNG1B, NTN4, STYK1, KIAA0232, RASA1, FAM110B, BCKDHA, TTC21A, CYP4V2, AGR2, IBTK, TENT5C, YPEL5, RPS6KA2, BLVRB, FBXO32, SAMD4A, JUP, SNX29, VAT1, SLC16A8, SPTBN5,
CDH11, TCEA2, CORO2B, PTGFR, IFIT3, ALDH1L2, MEI1, RASAL2, L1CAM, SLCO1B3, FLCN, NMRK1, CEBPG, LOX, HS6ST3, VMAC, SORBS1, RAB8B, HELZ2, CCDC68, SLC1A4, PDE2A, CFD, CALCOCO2, TLR9,
KLF4, ZNF697, ADAMTSL5, ZNF449, PPARGC1A, ATG2A, CARD6, CCDC200, ALS2CL, ENPP1, SELPLG, CYB561D1, FNDC3B, CTAGE6, GGACT, SLC4A7, TEF, SMOX, PROB1, CHAC1, ST3GAL1, LAMA1, BBS9, NLRP1, EGF,
ZNG1F, HMOX1, TPBG, YIPF3, STON2, AKR1C1, CLDN1, CTSO, ZKSCAN8, PLXNB1, NR4A1, SLC9A8, RUFY3, TNFSF9, SH2D2A, SEL1L3, USP35, CLU, NFKBIE, CD55, PPP2R2C, SLC2A14, DOP1B, CYP1B1, PON3,
ZNF446, ATP2B4, CBX7, CEMIP, FBXW4, KDM7A

Gene set: PMC5762897-41598 2017 18610 MOESM5 ESM.xlsx-MDA-MB-231 Versus SUM159-MDA-MB-231 Migratory Down-Regulated
Study: PMC5762897
